BTF3 (Homo sapiens): relations recorded in MSigDB transcription factor motif sets

BTF3 has its expression controlled by FOXO4; LEF1; TEAD1; YY1.